Organism: Homo sapiens
Source: Harmonizome dataset DisGeNET Gene-Disease Associations
Set type: disease
Association: gene-disease associations curated from genetic association studies
Measurement: genetic association by data aggregation from genome-wide association and other genetic association studies

Genes (8):
- POMC (proopiomelanocortin)
- PMP22 (peripheral myelin protein 22)
- RAPGEF2 (Rap guanine nucleotide exchange factor 2)
- SAMD12 (sterile alpha motif domain containing 12)
- STXBP1 (syntaxin binding protein 1)
- TNRC6A (trinucleotide repeat containing adaptor 6A)
- SCN1A (sodium voltage-gated channel alpha subunit 1)
- SCN9A (sodium voltage-gated channel alpha subunit 9)

Set: Early Childhood Epilepsy, Myoclonic
Link: https://www.disgenet.org/browser/0/1/0/C0393695
